Organism: Caenorhabditis elegans
Source: Gene Ontology annotations
Aspect: biological process
Evidence codes: IBA biological aspect of ancestor

Genes annotated directly (1):
- C16C2.4 (BSD domain-containing protein): involved in, IBA

GO term: positive regulation of fat cell differentiation
Any process that activates or increases the frequency, rate or extent of adipocyte differentiation.
Identifier: GO:0045600
Synonyms: positive regulation of adipocyte cell differentiation; positive regulation of adipocyte differentiation; up regulation of fat cell differentiation; up-regulation of fat cell differentiation; upregulation of fat cell differentiation
Parent terms: is a positive regulation of cell differentiation; is a regulation of fat cell differentiation
Regulates: positively regulates fat cell differentiation
